skeletal muscle contraction
Homo sapiens, Gene Ontology annotations

A process in which force is generated within skeletal muscle tissue, resulting in a change in muscle geometry. Force generation involves a chemo-mechanical energy conversion step that is carried out by the actin/myosin complex activity, which generates force through ATP hydrolysis. In the skeletal muscle, the muscle contraction takes advantage of an ordered sarcomeric structure and in most cases it is under voluntary control.

Identifier: GO:0003009
Parent terms: is a striated muscle contraction; part of musculoskeletal movement
Child terms with annotated genes: voluntary skeletal muscle contraction (2); involuntary skeletal muscle contraction (2)
Aspect: biological process
Evidence codes: IBA biological aspect of ancestor; IDA direct assay; IEA electronic annotation; IEP expression pattern; IMP mutant phenotype; ISS sequence or structural similarity; NAS non-traceable author statement

Genes annotated directly (17):
- CCDC78 (coiled-coil domain containing 78): involved in, IMP PMID:22818856
- CHRNA1 (cholinergic receptor nicotinic alpha 1 subunit): involved in, IMP PMID:8872460; IBA; IEA
- CHRNB1 (cholinergic receptor nicotinic beta 1 subunit): involved in, IBA; IEA
- CHRND (cholinergic receptor nicotinic delta subunit): involved in, IBA; IEA
- JSRP1 (junctional sarcoplasmic reticulum protein 1): involved in, IDA PMID:22927026; IBA
- MYH14 (myosin heavy chain 14): involved in, IMP PMID:21480433
- MYH3 (myosin heavy chain 3): involved in, IMP (occurs in embryo; part of embryo development) PMID:16642020
- MYH7 (myosin heavy chain 7): involved in, IMP (occurs in soleus muscle) PMID:7883988
- MYH8 (myosin heavy chain 8): involved in, IMP (occurs in perinatal stage; occurs in cell of skeletal muscle) PMID:17041932
- RCSD1 (RCSD domain containing 1): involved in, ISS
- STAC3 (SH3 and cysteine rich domain 3): involved in, IMP PMID:23736855; IBA
- TCAP (titin-cap): involved in, NAS PMID:16407954; IEP PMID:9817758; IBA
- TNNC2 (troponin C2, fast skeletal type): involved in, IDA PMID:17194691; IMP PMID:33755597; IBA
- TNNI2 (troponin I2, fast skeletal type): involved in, IDA PMID:17194691; IBA
- TNNT1 (troponin T1, slow skeletal type): involved in, IMP PMID:10952871
- TNNT3 (troponin T3, fast skeletal type): involved in, IDA PMID:17194691; IBA
- TTN (titin): involved in, NAS PMID:16407954

Genes annotated directly: involved in, IBA (9):
TNNI3, TNNC1, CHRNG, CHRNE, MB, TNNI1, PVALEF, STAC, STAC2

Genes annotated directly: involved in, IEA (5):
- CA3 (carbonic anhydrase 3)
- HSP90AA1 (heat shock protein 90 alpha family class A member 1)
- EEF2 (eukaryotic translation elongation factor 2)
- CHUK (component of inhibitor of nuclear factor kappa B kinase complex)
- TNF (tumor necrosis factor)

Complexes and other annotated entities (1):
- Titin-Telethonin complex: involved in, NAS PMID:16407954

Further genes annotated to more specific terms (2):
GAA, SYNM
